regulation of postsynaptic membrane potential
Caenorhabditis elegans, Gene Ontology annotations

Any process that modulates the potential difference across a post-synaptic membrane.

Identifier: GO:0060078
Synonyms: regulation of post-synaptic membrane potential
Parent terms: is a regulation of membrane potential
Child terms with annotated genes: excitatory postsynaptic potential (66)
Aspect: biological process
Evidence codes: IEA electronic annotation

Genes annotated directly: involved in, IEA (43):
- lgc-36 (Ligand-Gated ion Channel)
- acr-3 (Acetylcholine receptor subunit beta-type acr-3)
- acr-14 (AcetylCholine Receptor)
- acr-9 (AcetylCholine Receptor)
- nmr-2 (Ionotropic glutamate receptor C-terminal domain-containing protein;PBPe domain-containing protein)
- acr-6 (AcetylCholine Receptor)
- lgc-4 (Ligand-gated ion channel 4)
- glr-4 (GLutamate Receptor family (AMPA))
- lgc-26 (Acetylcholine receptor-like protein cup-4)
- glr-1 (Glutamate receptor 1)
- acr-18 (AcetylCholine Receptor)
- lev-1 (Acetylcholine receptor subunit beta-type lev-1)
- lgc-21 (Neurotransmitter-gated ion-channel ligand-binding domain-containing protein)
- lgc-22 (ShKT domain-containing protein)
- glr-3 (Glutamate receptor ionotropic, kainate glr-3)
- acr-17 (AcetylCholine Receptor;Neur_chan_memb domain-containing protein)
- acr-25 (AcetylCholine Receptor)
- acr-15 (Acetylcholine receptor subunit alpha-type acr-15)
- lgc-20 (Neurotransmitter-gated ion-channel ligand-binding domain-containing protein)
- glr-5 (GLutamate Receptor family (AMPA))
- mgl-2 (G-protein coupled receptors family 3 profile domain-containing protein)
- eat-2 (Neuronal acetylcholine receptor subunit eat-2)
- acr-21 (AcetylCholine Receptor)
- glr-6 (Glutamate receptor ionotropic, kainate 2;Ionotropic glutamate receptor C-terminal domain-containing protein)
- acr-10 (AcetylCholine Receptor)
- unc-63 (Acetylcholine receptor subunit alpha-type unc-63)
- acr-2 (Acetylcholine receptor subunit beta-type acr-2)
- unc-29 (Acetylcholine receptor subunit beta-type unc-29)
- acr-8 (AcetylCholine Receptor)
- pbo-6 (Proton-gated ion channel subunit pbo-6)
- glr-7 (GLutamate Receptor family (AMPA))
- lev-8 (AcetylCholine Receptor)
- lgc-27 (Neurotransmitter-gated ion-channel ligand-binding domain-containing protein)
- glr-2 (Glutamate receptor 2)
- unc-38 (Acetylcholine receptor subunit alpha-type unc-38)
- lgc-25 (Acetylcholine receptor-like protein cup-4)
- pbo-5 (Proton-gated ion channel subunit pbo-5)
- F35H10.10 (G-protein coupled receptors family 3 profile domain-containing protein)
- acr-7 (Acetylcholine receptor subunit alpha-type acr-7)
- lgc-37 (Ligand-Gated ion Channel)
- acr-16 (Acetylcholine receptor subunit alpha-type acr-16)
- acr-11 (AcetylCholine Receptor)
- acr-19 (AcetylCholine Receptor)

Further genes annotated to more specific terms (35):
- acc-1 (Acetylcholine-gated chloride channel subunit acc-1;Ligand-gated ion channel 50)
- acc-2 (Acetylcholine-gated chloride channel subunit acc-2)
- acc-3 (Acetylcholine-gated chloride channel subunit acc-3)
- acc-4 (Acetylcholine-gated ion channel acc-4;Ligand-Gated ion Channel)
- avr-14 (Ig-like domain-containing protein;Neurotransmitter-gated ion-channel ligand-binding domain-containing protein)
- avr-15 (Ig-like domain-containing protein;Neurotransmitter-gated ion-channel transmembrane domain-containing protein)
- exp-1 (Gamma-aminobutyric acid receptor exp-1)
- glc-1 (Glutamate-gated chloride channel alpha)
- glc-2 (Glutamate-gated chloride channel subunit beta)
- glc-4 (Glutamate-gated ChLoride channel)
- lgc-23 (Acetylcholine receptor-like protein cup-4)
- lgc-24 (Acetylcholine receptor-like protein cup-4)
- lgc-28 (Acetylcholine receptor-like protein cup-4)
- lgc-32 (Neurotransmitter-gated ion-channel ligand-binding domain-containing protein)
- lgc-33 (Neurotransmitter-gated ion-channel ligand-binding domain-containing protein)
- lgc-39 (Ligand-Gated ion Channel)
- lgc-40 (Ligand-Gated ion Channel)
- lgc-41 (Ligand-Gated ion Channel)
- lgc-42 (Ligand-Gated ion Channel)
- lgc-44 (Neur_chan_LBD domain-containing protein)
- lgc-45 (Ligand-Gated ion Channel)
- lgc-46 (putative ligand-gated ion channel 46)
- lgc-47 (Ligand-gated ion channel 50)
- lgc-48 (Ligand-gated ion channel 50)
- lgc-49 (Ligand-Gated ion Channel)
- lgc-50 (Ligand-gated ion channel 50)
- lgc-51 (Ligand-Gated ion Channel)
- lgc-52 (Ligand-gated ion channel 50)
- lgc-53 (Neur_chan_memb domain-containing protein)
- lgc-54 (Ligand-Gated ion Channel)
- lgc-55 (Ligand-Gated ion Channel)
- lgc-56 (Ligand-Gated ion Channel;Ligand-gated ion channel 50)
- lgc-57 (Glycine receptor subunit beta-type 4)
- lgc-58 (Ligand-Gated ion Channel)
- mod-1 (Serotonin-gated chloride channel mod-1)
